# regulation of telomere maintenance via telomerase

Organism: Dictyostelium discoideum
Source: Gene Ontology annotations
Aspect: biological process
Evidence codes: IBA biological aspect of ancestor

Any process that modulates the frequency, rate or extent of the addition of telomeric repeats by telomerase.

Genes annotated directly (1):
- DDB_G0286375 (hypothetical protein): involved in, IBA

Further genes annotated to more specific terms (1):
DDB_G0288913

Identifier: GO:0032210
Parent terms: is a regulation of telomere maintenance via telomere lengthening; is a regulation of DNA biosynthetic process
Regulates: regulates telomere maintenance via telomerase
Child terms with annotated genes: negative regulation of telomere maintenance via telomerase (1)
